Organism: Mus musculus (genes given as human orthologs)
Source: Harmonizome dataset Allen Brain Atlas Adult Mouse Brain Tissue Gene Expression Profiles
Set type: tissue
Association: gene-tissue associations by differential expression of gene across tissues
Measurement: gene expression by in situ hybridization

High expression (272):
EVA1C, MAGEB5, SHMT2, SPX, PLCE1, FAAP24, LRRC43, SLC6A4, PAX5, HSF5, NBR1, WDPCP, DNHD1, TPH2, CCL28, IBSP, ZNF182, HCRTR1, HSPE1, HMGCLL1, CXCL2, PCDHAC1, DDC, STON2, H2BW2,
EXD1, SLC35A5, GJD3, MYBPH, FAM47A, C8G, RIMKLB, DISP1, UGT2A2, AGR3, GSTO2, CHAT, RRM2B, DRC11, CCDC17, MAP3K2, AIDA, GIGYF1, CSTA, DNAH14, GCH1, IRX4, CD46, SLX4IP, SLC39A7,
GTPBP4, TSR2, PLCXD3, NT5C1A, ABCB10, CLPP, DLL1, PRMT2, SH3GLB2, LIPT1, RPS11, SLC18A2, FTMT, USP39, EN1, PAFAH1B3, CATSPERG, TMX1, GPC5, CASP9, GAP43, TM2D3, ZCWPW1, ZNF773, ITGA8,
FEN1, LPCAT1, GREM2, SHOC1, CUBN, CCT4, MCEMP1, TIMM17B, INVS, CNTLN, POLR2M, EEF1E1, RAB34, VPS51, USP34, DUSP22, HK1, SLC6A2, LRRC46, FAM120C, MAB21L4, BEX1, TMEM212, SAXO4, G6PC3,
MMP27, CFAP100, SYNGR1, MAOB, WIPI2, PSMB2, TTC16, PTGER2, SETD4, TECR, RAB9B, RCAN3, GYG1, SBK3, RPL12, PTPN11, AGPAT4, PIK3C2A, RPS8, HECA, C20orf96, YTHDC2, PCDHAC2, GHDC, POFUT1,
IL1R1, HPF1, SMAD9, TVP23A, KRTDAP, AFF4, CA9, FAM149A, TTC12, ARHGEF15, PHLPP2, CDC7, PSME2, MAFK, GTF2E1, CFAP157, SPCS1, RDM1, RPS15A, CTHRC1, CARMIL3, HEXIM2, BATF, DRAP1, CCT7,
CGREF1, SLC17A8, HFM1, PCDHGC4, CNTN1, PSMB9, CFAP44, SIRAL2, CLDN7, CAPSL, TTLL8, PCSK6, AS3MT, STARD13, HS6ST2, SYNE4, DNAH12, GLRA2, DHX36, CDYL2, ASPSCR1, MOCS2, LARP4, HYPK, RALYL,
LHX4, MAST2, GGNBP2, TRIM66, PTOV1, MAPT, RPS17, PRR9, LRRC47, PGRMC2, CASKIN1, CFAP141, KIDINS220, UBAP2, PAQR6, SLC22A3, AK7, CD83, TM4SF1, SPATA18, RGS2, FXR1, EBF3, RNASE1, USP35,
PREPL, HEXD, CUL4B, UBE2V2, TMX4, CD300C, SDAD1, RPN2, NCCRP1, C19orf44, ESR2, SLC10A4, PGM1, UAP1L1, UBQLN2, PANX1, SPAG6, ACACA, CHCHD1, SMG7, RCN2, LRRC36, CRIP3, MIER1, ASB4,
MVK, ITGAD, HM13, SPATA33, SPAG16, TCAF1, CDHR4, STYXL2, MASTL, BSCL2, DKK1, OR2B11, PCNP, NHSL1, POGLUT1, AMPD2, CCDC78, HNF1A, PITHD1, COL4A2, SQLE, KCNK7, CLSTN3, RP9, WASHC4,
FCHSD1, RPS23, SPTSSA, MAP3K19, ZNF559-ZNF177, AMZ1, PTDSS1, WNT2, TEKT1, GAB2, NMRK2, ATG2B, NFRKB, ISM1, PROM1, ANKRD24, JADE2, MAP3K8, VAMP4, GABRG2, CCDC180, GPALPP1

Low expression (182):
MATN2, CIAO3, MPG, COX7A1, EEFSEC, MBL2, DCTPP1, DAZ2, C11orf24, C1QTNF7, EIF4EBP2, APOF, MS4A2, NPBWR1, HOXD13, FBXO6, BSPRY, RTN4RL1, CD96, SECTM1, SULT1B1, GDF9, SERPINA10, DENND10, CRISPLD1,
CLBA1, PHETA2, TMEM181, F10, DCBLD1, TM4SF4, TSSK2, SOCS6, ADAM21, EXO5, BCL7C, YIPF7, CYP3A5, IL17RE, TMEM196, FBP2, TIAM2, ITK, FSCN3, CCN2, C2, GPHB5, TRDN, DEGS2, HTR3A,
RFC4, CSRNP2, PCIF1, SPTLC3, INF2, INHBC, GPBAR1, SH2D4B, TNFRSF25, YAE1, FXYD5, TDRD3, ANKRD22, RPA3, RILPL2, C9orf152, LYG1, BAIAP2L1, TBX10, CABP2, ADI1, UGT2A3, MST1R, TOP3B, UBE2W,
DAPL1, RCN3, EBP, SYT8, CINP, ALPI, SURF6, MATN1, MRGPRX3, CUZD1, CCS, JMJD8, KLF10, CCL22, SPATA22, MYBPC2, CCDC14, ZSCAN20, NDST2, FAM171A2, ZBTB10, PRSS23, TMEM267, ABCA12, MED26,
MROH6, FAHD1, ATAD2, FGFR1OP2, UBIAD1, ARHGAP10, RIN2, TLR6, MTR, DNAJB11, KNG1, MMP19, WDR86, TCL1A, NANP, CSTF2T, PLEC, HABP2, CPLANE2, ATP10B, MMP23B, TRIB3, RCC1L, CCHCR1, IGFBP6,
PKHD1, SLAMF7, CCR5, AOC3, G2E3, LYRM2, LYZL1, FANCE, FANCB, HGFAC, ITGAV, MDFIC, FYB2, L3HYPDH, FOXF1, CCRL2, SLC44A3, ICAM2, ZBTB35, MCEE, NAPEPLD, ADORA2A, ZDHHC6, KERA, STK3,
FBXO8, TEX55, CLHC1, KRT8, C19orf25, SYDE1, BCL2L10, HAUS1, MPO, CTNND1, PPP1R14D, IL5, ANXA13, PEAR1, ZNF362, PPP2R2C, TAS2R39, RBP1, LCN8, CFD, FYCO1, LECT2, NEURL4, ZFP69, EDARADD,
TSSK3, SLC46A1, REEP6, GARIN5B, GSX2, ACTN4, NOL3

Gene set: isthmic liminal part of the periaqueductal gray
